Organism: Homo sapiens
Source: ChEA3 tissue library, endocrine glands
Content: genes co-expressed with the factor in samples of this tissue

Co-expressed genes (300):
MMP27 CTD-2026G22.1 RP3-369A17.6 TNNT1 SH2D4B RP11-296A16.1 RP5-874C20.8 HS3ST6 MYL2 CYP3A7-CYP3A51P TNNT3 SLN YBX3 TRDN THPO CTC-260E6.2 WDR38 TSKS ALDH3A1 SBK3 TNNI2 XPNPEP2 LARP4P RP11-169K16.8 C1orf87
SPATA9 AMPD1 PROC CANX SLC5A11 CFAP61 CATSPER3 CTD-2027I19.2 OPN4 CES1P1 PMF1-BGLAP SPMIP6 RASL10A ASGR2 ASIP AURKC ZFP91-CNTF FLNC DHRS7C ART5 CRHR2 AC002310.11 TMEM151A NT5C3AP1 ARPC4-TTLL3
JAKMIP1 IL18RAP THRAP3P1 ACTN2 TAC1 RGS7 STYK1 TMEM59 C9orf43 SMTNL1 ODAM TULP2 THSD7B UNC45B RP11-578F21.6 LOC102724594 TNNI1 GLI1 RP11-443P15.2 VIP TTLL10 HNRNPDL ANGPTL8 KCNE2 SEL1L2
GOLGA8K ANKDD1B APOBEC3H MYH15 ASB14 MTMR14 AC002985.3 MAT2B TRIM63 RAP1A CAVIN4 VIT MYF6 SELENOV CUTC CCDC47 MAP7D1 SLC26A9 SPEF1 HSPA4 EBF3 PPP1R36 RPS16 SPINK5 GLRA4
EGF NRG3 ZKSCAN8P1 MYOZ1 CSDE1 AIMP1 RASGEF1C LARP7 CRYZ CACNG6 SH2D2A SERPINF2 RP1-130H16.18 BAG3 RP11-548K23.11 FUBP3 RIBC1 SLC6A12 WEE2 ZHX1-C8orf76 GOLGA8VP IRX6 ZNF622 PRAP1 TAS2R14
NPAS1 EIF1 ERC2 KCNH8 NRAP ATP6V0C KRABD1 ENO3 BBOX1 CTNNAL1 TBX22 PARD6A ZNF30 KRI1 MIOS MAGOH GAL3ST1 DCAF6 ELAVL4 NSMCE4A RAD21L1 C10orf90 PPP1R3F DNAI1 CNTN3
DTX2P1 FIP1L1 ARPP21 GDF10 THRAP3 ABLIM2 BMX UPF2 COP1 RBM11 STX19 SLC26A5 VTI1BP1 KEAP1 ZFP2 ALKBH2 BFSP1 AC008074.1 SHD XIRP2 LEP DSCAML1 INMT-MINDY4 AMD1P3 PCDH19
FHL1 PHOSPHO2 IL15RA PRRG2 CES1 RBM34 GLIS1 RBAK-RBAKDN FBXL5 MBD2 USH1C NSMCE1 REM1 ING4 SLC2A9 GSTM1 TOR1AIP1 CTD-2583A14.10 CASC3 SECTM1 CHRND DNAJA2 KIAA1755 CASQ1 MYRIP
KCNQ4 DDX23 PES1 ALG1L1P SLC4A1AP LRRFIP2 CLEC5A ILKAP RP11-343C2.11 CCDC192 HNRNPUL2-BSCL2 ZMAT2 MORN1 TMEM87A NCAPH2 GLOD5 P2RX5 SPA17 MBIP RTN2 PEX14 RRP36 CBLC TMEM176B GABRA5
CIROZ TRA2A HOXD3 HYI LGI4 VIPR1 IFT54 RAD23A DYNC1I1 CARMIL3 TRPM5 GORASP2 NAE1 EFNA3 KLRG2 DIRC3 TECTA MMP17 TTC13 TREH ZDHHC1 MSANTD3-TMEFF1 C8G BIVM-ERCC5 CD1D
PTPRA GCK MYO3A SELENOS RNF112 WASHC3 ZBTB49 CHURC1-FNTB INTS10 CFAP46 DDX24 HAAO RPL28 RSPH1 ZNF572 RP11-793H13.10 MAST2 BRINP3 RAPSN PKIG DRC10 HFM1 CHD4 CAST NUP88
ZFP69 ZNF653 RMP64 SFTPD FBXO47 LYPLAL1 PDE1A CPQ SYT13 SCFD1 PCGF1 SEMA5B HDDC2 KLHDC9 MYO7B RHOA GOLGA5 USP39 HSPA12B SLC6A13 MAPKAPK3 PRPH BMPER HHIPL2 IDSP1

Transcription factor: DBX2 (developing brain homeobox 2)
